Disease: Hand-foot-genital syndrome
Species: Homo sapiens
Database: Orphanet rare diseases and associated genes
Description: Hand-foot-genital syndrome (HFGS) is a very rare multiple congenital abnormality syndrome characterized by distal limb malformations and urogenital defects.
Identifier: ORPHA:2438
Parent terms: is a Dysostosis with brachydactyly with extraskeletal manifestations; is a Multiple congenital anomalies/dysmorphic syndrome without intellectual disability; is a Genetic multiple congenital anomalies/dysmorphic syndrome without intellectual disability; is a Syndromic uterovaginal malformation

Associated genes (1):
- HOXA13 (homeobox A13): disease-causing germline mutation(s), PMID:20301596
